GO term: phosphatidylserine acyl-chain remodeling
Species: Macaca mulatta
Database: Gene Ontology annotations
Description: Remodeling the acyl chains of phosphatidylserine, through sequential deacylation and re-acylation reactions, to generate phosphatidylserine containing different types of fatty acid acyl chains.
Identifier: GO:0036150
Synonyms: phosphatidyl-L-serine acyl-chain remodeling; phosphatidylserine acyl-chain remodelling
Parent terms: is a phosphatidylserine metabolic process
Aspect: biological process
Evidence codes: IEA electronic annotation

Genes annotated directly: involved in, IEA (7):
- LPCAT3 (lysophosphatidylcholine acyltransferase 3)
- LPCAT4 (lysophosphatidylcholine acyltransferase 4)
- MBOAT1 (membrane bound O-acyltransferase domain containing 1)
- MBOAT2 (membrane bound O-acyltransferase domain containing 2)
- OSBPL5 (oxysterol binding protein like 5)
- OSBPL8 (oxysterol binding protein like 8)
- PLA2G2F (phospholipase A2 group IIF)
